# steroid Delta-isomerase activity

Organism: Sus scrofa
Source: Gene Ontology annotations
Aspect: molecular function
Evidence codes: IEA electronic annotation

Catalysis of the reaction: a 3-oxo-delta(5)-steroid = a 3-oxo-delta(4)-steroid.

Genes annotated directly (2):
- GSTA1 (glutathione S-transferase alpha 1): enables, IEA
- HSD3B1 (hydroxy-delta-5-steroid dehydrogenase, 3 beta- and steroid delta-isomerase 1): enables, IEA

Identifier: GO:0004769
Synonyms: steroid D-isomerase activity
Parent terms: is a intramolecular oxidoreductase activity, transposing C=C bonds
